chitin catabolic process
Danio rerio, Gene Ontology annotations

The chemical reactions and pathways resulting in the breakdown of chitin, a linear polysaccharide consisting of beta-(1->4)-linked N-acetyl-D-glucosamine residues.

Identifier: GO:0006032
Synonyms: beta-1,4-linked N-acetylglucosamine catabolic process; beta-1,4-linked N-acetylglucosamine catabolism; chitin breakdown; chitin catabolism; chitin degradation
Parent terms: is a aminoglycan catabolic process; is a chitin metabolic process; is a glucosamine-containing compound catabolic process
Aspect: biological process
Evidence codes: IEA electronic annotation

Genes annotated directly (2):
- chia.6 (chitinase, acidic.6): involved in, IEA
- ovgp1 (oviductal glycoprotein 1): involved in, IEA
